Organism: Gallus gallus
Source: miRDB v6.0
Method: targets predicted by MirTarget, scored from 50 to 100; a score above 80 is most likely real

Predicted targets, score 80 to 90 (34):
FBN3, EDARADD, LRGUK, ADI1, MLF1, LOC101748311, SLC7A14, MICAL1, MAPK10, CAPZB, SHROOM3, ZMYND12, RTF1, JAKMIP2, KCNA2, TBC1D1, CES1L2, CFD, WDTC1, SEPTIN8, SRGAP1, TBC1D32, ELFN1, PITPNM2, COMMD10,
CES1L1, KPNA6, MYO7A, CDC14B, CAMK2D, SMCR8, SLC14A2, TTYH3, UHRF1BP1L

Predicted targets, score 90 to 100 (10):
ITGB1BP1 RAB5B LOC100857119 TRAF6 NFIC SOGA1 TMEM98 XKR6 ZNF628 PLPPR4

Transcript models since retired from RefSeq, score 80 or more (28):
XM_015289119, XM_015289122, XM_015276030, XM_015285659, XM_015298650, XM_004944245, XM_015276031, XM_015280882, XM_015289123, XM_015275602, XM_015286036, XM_015299680, XM_004944244, XM_004936566, XM_015296407, XM_015276033, XM_015292460, XM_015294047, XM_015292459, XM_015286163, XM_015280618, XM_004944243, XM_015299679, XM_015293331, NM_001031443,
XM_414148, XM_015285553, XM_004941167

microRNA: gga-miR-1553-3p
